ITPRIPL1
Homo sapiens, miEAA, miRTarBase mature

microRNAs (36):
- hsa-miR-1269a
- hsa-miR-1269b
- hsa-miR-1270
- hsa-miR-1277-5p
- hsa-miR-1288-3p
- hsa-miR-1304-3p
- hsa-miR-1307-3p
- hsa-miR-185-3p
- hsa-miR-190a-3p
- hsa-miR-202-5p
- hsa-miR-3124-3p
- hsa-miR-337-3p
- hsa-miR-3685
- hsa-miR-384
- hsa-miR-410-3p
- hsa-miR-4283
- hsa-miR-4284
- hsa-miR-432-5p
- hsa-miR-4489
- hsa-miR-4515
- hsa-miR-452-5p
- hsa-miR-4531
- hsa-miR-4638-5p
- hsa-miR-4676-3p
- hsa-miR-4683
- hsa-miR-4740-5p
- hsa-miR-4772-3p
- hsa-miR-4775
- hsa-miR-500a-5p
- hsa-miR-501-5p
- hsa-miR-5011-5p
- hsa-miR-590-3p
- hsa-miR-620
- hsa-miR-6741-3p
- hsa-miR-6890-3p
- hsa-miR-892c-3p
